ZNF208 human tf ARCHS4 coexpression
Homo sapiens, Enrichr library ARCHS4 TFs Coexp

Set type: genes whose expression correlates most with the named gene across public RNA-seq samples
Resource: http://amp.pharm.mssm.edu/archs4

Genes (299):
TRIM59, TRIM73, AP005901.1, PGBD4, P2RX5-TAX1BP3, GEMIN6, CTC-281F24.3, SPRYD4, ZNF570, ZNF726, CMTM3, BCL11A, FBXL20, DYDC1, ANKS4B, AL365202.1, ZNF506, TSLIG1, C6orf141, USHBP1, RP3-375P9.2, MKRN9P, NRG4, CTSLP2, ZNF713,
DNAJC3, ZNF788P, SNX16, ATP5MG, NRDE2, AC009967.3, SNTG1, ZNF283, BTBD7P1, PDE11A, ZNF486, UBOX5, PDCD6IPP2, AP006285.2, MAP2K6, OPRM1, CBR4, VOPP1, FRMD1, AC111200.2, KCNA7, GOLGA2P2Y, ATP6V0D2, LA16C-431H6.6, RP11-648O15.1,
RP11-307A17.2, GXYLT2, NIM1K, MLC1, MSTO1, DAPK2, KCTD19, ZNF850, ZNF273, RP11-515E23.1, LETM2, VENTX, AEBP2, ZNF620, OAF, OLA1P3, FBXO36, RAD51D, AL354828.2, MARVELD2, ZNF728, PNPT1, C2orf81, MTMR14, MCF2L2,
CPNE8, RP11-270M14.1, NICN1, ZNF568, ATXN2, ZNF350, WDR88, CTD-2245F17.3, THAP6, MGAT4C, ADAM29, RHBG, ZBTB8A, RP5-1000K24.2, GUSBP2, PDE6B, F2RL3, PDZD7, SHE, OAZ3, OPA3, GLB1L3, HMGB1P39, VASH2, KCNG4,
RNF222, STRN3, SPATA6L, HCAR1, PLA2G2C, ACVR2B, RNF223, CA5A, PPP5D1P, RNF125, RP11-339B9.1, RP11-484L7.2, SPACA6, TMPRSS12, RP13-198D9.4, EXD1, TRIML2, LPO, CSMD3, AC016712.1, TERB1, ZNF729, RP11-754I20.3, RP11-286N22.8, KIR3DX1,
AC073065.3, CIBAR1P2, ZNF714, ADRB1, SUZ12P1, XPNPEP3, C10orf95, C1orf167, TCTN2, ZNF611, DHODH, POFUT4, TMEM236, DUX4L28, MRPS17P1, ZNF527, NUGGC, ZNF891, ZNF429, RITA1, ZNF969P, ZNF57, ZBTB25, MPV17L, AP006285.1,
YWHAQP5, LINC02210, LRRC36, LRRC37A5P, CCNB3P1, RP11-159H3.1, UBE2W, ZNF814, ASPA, FBXO43, C4orf36, CYP4F24P, CEBPZOS, DISP2, ZNF665, SUMO2P17, ZNF420, PXMP4, AC010886.2, ZNF90, MOGAT3, GGTA2P, RP11-466F5.6, GTF2IRD2, FBXO48,
MROH8, TSGA13, SLC9A5, SERAC1, WNT9B, RP11-586D19.1, SYT17, LGSN, THAP5, ATG10, OSTN, OR7D2, TMEM213, ODAPH, COX18, TSLIG3C, ZNF662, ZNF321P, RGS9, MAPK7, DOCK8-AS1, PRXL2C, RSKR, NDUFA12, ZNF8,
RIPPLY3, FAM124A, RPS6KA5, HINFP, AHI1, CNBD2, ZNF99, AFMID, PRKN, TMEM120B, ZNF320, HSBP1, MEIOC, TFAP4, CMB9-22P13.1, HERC2P5, RP11-804M7.1, SLC52A1, CH17-472G23.2, RP1-102G20.2, AC110926.4, INIP, TMEM266, PLIN5, FAM221A,
LURAP1, LETM1, EFCAB11, ZNF396, CTD-2521M24.4, ZNF793, ZNF626, RP11-153M7.3, FOXL2NB, FAAP24, DZANK1, NAALADL2, APOOL, ABRAXAS1, RSRC1, RP11-111M22.2, MAGEA10, YWHAQP6, CHP1, PKD1L2, CTC-454I21.3, RILPL1, DRC8, RP11-551L14.4, KIAA2012,
GLRA1, HTR1D, ZNF674, RP11-163E9.1, ZNF829, SLC22A11, ZCWPW2, ZNF431, ZBTB8B, RP11-231P20.2, ZKSCAN3, ZNF835, RP11-91P24.3, RP11-154D6.2, TMEM105, CATSPER2, SERF1A, SLC25A34, PAQR7, AP4S1, ZNF382, TRAPPC2, SENP5, CTD-2542C24.2, RP11-362F19.2,
FAM76A, SLC25A16, ZNF333, ARL17B, ZNF169, NPFFR1, GANC, SLC9A4, MARVELD3, AC156455.2, C2orf92, RP11-74M13.4, ZFP42, AF131216.1, SLC25A45, TLCD2, ZNF101, ZNF774, LAMTOR5, AC131263.1, BCL2L14, NANOG, PTGR2, RP11-386I23.1
